# Sulfur relay system

Organism: Mus musculus
Source: miEAA, KEGG mature

microRNAs (4):
- mmu-miR-758-3p
- mmu-miR-1953
- mmu-miR-124-3p
- mmu-miR-1938
